GOBP_SKELETAL_MUSCLE_CELL_PROLIFERATION
Homo sapiens, MSigDB 2026.2.Hs, GO biological process

skeletal muscle cell proliferation

Exact source: GO:0014856

Members (15):
SIX1, CFLAR, PPARD, EPHB1, STAT3, MSTN, MYOG, FGF2, AKIRIN1, SIX5, FOS, ANGPT1, MYB, JAK2, MEGF10
